Organism: Homo sapiens
Source: KEA3, PhosphoSitePlus 2021 library
Content: substrates from PhosphoSitePlus

Substrates (6):
CASP6, CDKN1A, LATS1, MAPT, PPP1R12A, TP53

Kinase: NUAK1 (NUAK family kinase 1)
